Organism: Mus musculus
Source: Mouse Genome Informatics, Mammalian Phenotype annotations of single-gene genotypes

Genes whose perturbation gives this phenotype (1):
- Os (oligosyndactylism): Os/Os<+> PMID:8430831

Phenotype: decreased compensatory renal growth
decreased additional growth of a kidney upon removal of the other kidney through surgery or disease
Identifier: MP:0002956
Synonyms: reduced compensatory renal growth
Parent terms: is a abnormal kidney size
